PRDM2 (PR/SET domain 2)
Homo sapiens, ChEA3 tissue library, lymphatic

Content: genes co-expressed with the factor in samples of this tissue

Co-expressed genes (300):
REL, ZHX2, KMT2A, PRRC2C, GATAD2B, SETD2, CCR7, BACH2, PHACTR2P1, FOXP1, AC010733.5, PPTC7, HIVEP2, EZR, SPEN, LY9, HLA-U, C12orf42, KAT6A, ARID5B, CD44, ATP5MFP6, DNAJC19P5, CCNI, HIVEP1,
KMT2E, CTD-2017C7.3, SMAD3, PATL1, NECTIN4-AS1, IGKV1-6, SESN3, SIPA1L1, NDE1, AC131263.1, RFX7, PRDM4, SCAF4, RAB30, ATXN7, EP300, AC004824.1, AC004824.2, B4GALT1, WHAMM, MTRNR2L10, GNA13, MTRNR2L6, FGF9, CHD2,
AP000936.1, SERTAD2, CCDC174, BAZ1A, FBXL20, USP24, ZNF430, TAB2, LAPTM5, IGKV3D-7, CDC42SE2, ZNF506, RP11-1113L8.6, RNMT, OTUD4, RP11-14I17.1, AFTPH, TET2, CYP2F2P, ELK4, IGLJ3, PIAS1, IRF4, P2RY10, MAPK1IP1L,
SIN3A, RUBCN, CTD-2010I16.1, RP11-62J1.3, RP11-603J24.9, AC074338.4, CTD-2370N5.3, JARID2, USF3, MTRNR2L2, SETD5, AC005086.2, NSD3, TRPV3, IGHV2-26, TNFAIP6, PHC3, HMGN1P2, BIRC3, CD55, ZNF571, ZC3H12D, ZCCHC2, PHLPP2, MTRNR2L11,
IGLV2-28, BRAF, SERPINB2, PHF3, ZNF165, CCL22, RP11-392O18.2, RPLP2, IL1B, IGKJ4, HK2, IGLV5-37, RAB21, RP11-712B9.6, BRD10, VN1R83P, IGKV3-20, RNF38, SLC12A6, ZNF398, ZNF134, OR7A5, SERPINB9, ATXN7L1, FNBP1,
EREG, TRIM38, ELF1, IGKJ3, FAM117B, TRAJ35, RPL21P123, AP000580.1, RP11-188C12.2, NFAT5, CXCL5, PCF11, NUAK2, CSNK2A2, MIMS1, TICAM1, TAF3, PLAGL2, PROSER3, TRBV24-1, NPAT, PDE4B, CDK12, TPM3P7, IGLV9-49,
RLF, HEATR6, PKNOX1, IGHV6-1, TRAJ32, SLAIN2, BPTF, TPT1P10, DNAJB7, ZBTB24, ZNF175, TRAF3, CTA-276O3.4, RP5-1000K24.2, RUBCNL, GPR183, NUP153, MARF1, CNOT1, ZBTB25, RP11-113K21.1, TLK1, CLLU1, FAM193A, PLEKHF2,
MTRNR2L8, EBF1, AKAP11, NIPBL, UBE2R2, NAP1L6P, ETV6, RSBN1, OR7E26P, STK4, DSC1, CTA-331F8.1, CD83, SELL, THAP2, EIF4EP1, AL365202.1, USP36, POGZ, IGKV1OR2-11, IGKV1OR2-9, TMEM131, ASH1L, IL1RN, UGT8,
CREBBP, CHD7, CBL, AL691477.1, IGLV2-5, KDM3A, SLC6A16, IGHVII-23-1, SLC2A3, OLA1P3, IGHJ3, TMEM131L, TP53BP2, ATXN2, NIPA2, MXI1, MED13, AC024060.1, TAF4B, TRAV12-1, RP1-128O3.5, CTD-2547L16.3, EIF3EP2, NCOA3, TCP11L2,
ZDHHC2, EIF2AK3, SLC7A6OS, BCORL1, CTC-454I21.3, KANSL1, RP11-534L6.3, ZEB1, BTBD18, GID4, IDS, DDX18, MT1XP1, QRSL1P3, KDM6B, MAP3K9, H2AZP4, PABPC1, SFMBT1, NFKB1, GOLGA5P1, RP11-386I23.1, PUS10, BCL2, AKR1B10P2,
PHF12, NIN, REDIC1, RP11-44D5.1, UBE2V1P1, DCAKD, NFATC2, TRAJ25, EVI2B, TNRC6B, NR4A2, ST6GAL1, RP11-537I16.2, STC1, ETV3, CNST, AC005086.1, ZNF141, ZNF675, ZSWIM6, WAC, BACH1, SRARP, MRPL53P1, SPATA32,
ZBTB21, BICRAL, IGHV5-78, OXSR1, EMSY, TTC21A, AC090154.1, SP1, CTC-412M14.5, AC007347.1, IGKJ5, INPP5F, TUT4, LRCH3, RPS6KB1, OPRM1, ZNF585A, ARRDC5, CHRAC1, ZNF8, MTRNR2L5, PHF20, RP11-231P20.6, RP11-358L22.2, WDR44
